Organism: Homo sapiens
Source: Alliance of Genome Resources disease annotations
Evidence codes: IAGP association of genotype and phenotype

Associated genes (1):
- FMO3 (flavin containing dimethylaniline monoxygenase 3): implicated, IAGP

Disease: trimethylaminuria
An inherited metabolic disorder characterized by the inability to break down trimethylamine and has material basis in homozygous or compound heterozygous mutation in the gene encoding flavin-containing monooxygenase-3 on chromosome 1q24.
Identifier: DOID:0080361
Synonyms: fish malodor syndrome; fish odor syndrome; FMO3-related disorder; FMO3-RELATED DISORDERS; stale fish syndrome; TMAU
Parent terms: is a autosomal recessive disease; is a inherited metabolic disorder
